# resistance to chemicals: decreased (cerulenin)

Organism: Saccharomyces cerevisiae S288C
Source: Saccharomyces Genome Database phenotype annotations

Genes whose perturbation gives this phenotype (52):
- ACC1 (acetyl-CoA carboxylase ACC1): activation, classical genetics PMID:37563253
- APA2 (bifunctional AP-4-A phosphorylase/ADP sulfurylase): null, homozygous diploid, systematic mutation set PMID:24360837
- APQ12 (Apq12p): null, classical genetics, permissive temperature (23°C) PMID:20016074
- ARG81 (Arg81p): null, heterozygous diploid, systematic mutation set PMID:24360837
- ATG17 (protein kinase regulatory subunit ATG17): null, homozygous diploid, systematic mutation set PMID:24360837
- BRE5 (Bre5p): null, homozygous diploid, systematic mutation set PMID:24360837
- BRR6 (Brr6p): conditional, classical genetics, reduced temperature (23°C) PMID:20016074
- CAB1 (pantothenate kinase): null, heterozygous diploid, systematic mutation set PMID:24360837
- EGO2 (Ego2p): null, classical genetics PMID:37563253
- ELF1 (Elf1p): null, homozygous diploid, systematic mutation set PMID:24360837
- FAA1 (long-chain fatty acid-CoA ligase FAA1): null, classical genetics, elevated temperature (37°C), restoration of growth by addition of exogenous fatty acids (myristate, palmitate or oleate) is lost  PMID:8027063
- FAS1 (tetrafunctional fatty acid synthase subunit FAS1): null, heterozygous diploid, systematic mutation set PMID:24360837
- FAT1 (long-chain fatty acid transporter FAT1): null, classical genetics, oleate (500 uM) PMID:9079682; null, classical genetics PMID:23349476
- FAT3 (Fat3p): null, classical genetics PMID:23349476
- FSH2 (putative serine hydrolase): null, homozygous diploid, systematic mutation set PMID:24360837
- GTR1 (Rag GTPase GTR1): null, classical genetics PMID:37563253; reduction of function, classical genetics PMID:37563253
- GTR2 (Gtr2p): null, classical genetics PMID:37563253; reduction of function, classical genetics PMID:37563253
- HXT4 (hexose transporter HXT4): null, heterozygous diploid, systematic mutation set PMID:24360837
- INO2 (Ino2p): null, homozygous diploid, systematic mutation set PMID:24360837
- INO4 (Ino4p): null, homozygous diploid, systematic mutation set PMID:24360837
- IST3 (U2 snRNP complex subunit IST3): null, homozygous diploid, systematic mutation set PMID:24360837
- LDB19 (Ldb19p): null, large-scale survey PMID:10407277
- LSM7 (Sm-like protein LSM7): null, homozygous diploid, systematic mutation set PMID:24360837
- MEH1 (Meh1p): null, classical genetics PMID:37563253
- MLP1 (Mlp1p): null, homozygous diploid, systematic mutation set PMID:24360837
- MPD2 (protein disulfide isomerase MPD2): null, large-scale survey PMID:10407277
- NMT1 (glycylpeptide N-tetradecanoyltransferase NMT1): conditional, classical genetics, YPD with 500 μM palmitic acid | permissive temperature (24°C, unable to grow at 24 deg C in the presence of cerulenin when palmitic acid is supplied in the growth PMID:8416952; conditional, classical genetics, YPD with 0.03% palmitic acid | permissive temperature (24°C), unable to grow at the permissive temperature in the presence of cerulenin when palmitic acid, an exo PMID:2045414
- OAF1 (oleate-activated transcription factor OAF1): null, classical genetics PMID:23349476
- PBI1 (Pbi1p): null, heterozygous diploid, systematic mutation set PMID:24360837
- PBP1 (Pbp1p): null, homozygous diploid, systematic mutation set PMID:24360837
- PDR5 (ATP-binding cassette multidrug transporter PDR5): null, classical genetics PMID:7882421
- PEX1 (AAA family ATPase peroxin 1): null, classical genetics, palmitate (125 uM) PMID:7962057
- PPQ1 (protein-serine/threonine phosphatase): null, homozygous diploid, systematic mutation set PMID:24360837
- SAC3 (Sac3p): null, homozygous diploid, systematic mutation set PMID:24360837
- SAH1 (adenosylhomocysteinase): null, classical genetics, YPD PMID:29414770
- SCS3 (fatty acyl-CoA diphosphatase): null, classical genetics PMID:22927826
- SEM1 (proteasome regulatory particle lid subunit SEM1): null, homozygous diploid, systematic mutation set PMID:24360837
- SLM4 (Slm4p): null, classical genetics PMID:37563253
- SPC98 (Spc98p): null, heterozygous diploid, systematic mutation set PMID:24360837
- SPT4 (transcription elongation factor SPT4): null, homozygous diploid, systematic mutation set PMID:24360837
- SXM1 (Sxm1p): null, homozygous diploid, systematic mutation set PMID:24360837
- TCO89 (Tco89p): null, classical genetics PMID:37563253
- THS1 (threonine--tRNA ligase THS1): null, heterozygous diploid, systematic mutation set PMID:24360837
- TIF4631 (translation initiation factor eIF4G): null, homozygous diploid, systematic mutation set PMID:24360837
- TOM70 (protein channel TOM70): null, homozygous diploid, systematic mutation set PMID:24360837
- TOR1 (phosphatidylinositol kinase-related protein kinase TOR1): null, classical genetics PMID:37563253
- TRM1 (tRNA (guanine26-N2)-dimethyltransferase): null, homozygous diploid, systematic mutation set PMID:24360837
- YAR047C: null, heterozygous diploid, systematic mutation set PMID:24360837
- YFT2 (Yft2p): null, classical genetics PMID:22927826
- YGR064W: null, homozygous diploid, systematic mutation set PMID:24360837
- YNL194C (uncharacterized protein): null, classical genetics PMID:23349476
- YOL050C: null, homozygous diploid, systematic mutation set PMID:24360837

Parent terms: is a resistance to chemicals: decreased
